# negative regulation of biomineral tissue development (GO:0070168)

Organism: Mus musculus
Source: miEAA, GO Annotations indirect mature

microRNAs (23):
- mmu-miR-130b-3p
- mmu-miR-3473c
- mmu-miR-29b-2-5p
- mmu-miR-298-5p
- mmu-miR-450b-5p
- mmu-miR-139-5p
- mmu-miR-380-3p
- mmu-miR-145a-5p
- mmu-miR-34a-3p
- mmu-miR-202-3p
- mmu-miR-202-5p
- mmu-miR-129-5p
- mmu-miR-124-3p
- mmu-miR-34a-5p
- mmu-miR-451a
- mmu-miR-146b-5p
- mmu-miR-343
- mmu-miR-34c-5p
- mmu-miR-712-5p
- mmu-miR-181b-5p
- mmu-miR-146a-5p
- mmu-miR-146a-3p
- mmu-miR-124-5p
